# Cerebral_peduncle (part 2 of 2)

Organism: Homo sapiens
Source: Enrichr library Jensen TISSUES
Set type: genes or proteins expressed in a tissue or cell type
Resource: http://tissues.jensenlab.org/

Genes, continued:
MRPL41, MRPL45, MRPL47, MRPL48, MRPL50, MRPL52, MRPL53, MRPL57, MRPL9, MRPS10, MRPS11, MRPS15, MRPS18A, MRPS18B, MRPS23, MRPS25, MRPS26, MRPS27, MRPS33, MRPS34, MRPS35, MRPS5, MRPS7, MSANTD3-TMEFF1, MSH5,
MSI1, MSL1, MSMO1, MSN, MSRB1, MSRB2, MT-ND6, MT3, MT4, MTA1, MTARC1, MTARC2, MTCH1, MTCH2, MTCL1, MTDH, MTHFR, MTHFS, MTIF3, MTMR4, MTMR6, MTMR9, MTOR, MTPN, MTREX,
MTRFR, MTSS1, MTSS2, MTUS1, MUC19, MUC3A, MUM1, MUS81, MUTYH, MVP, MXI1, MXRA7, MXRA8, MYBL2, MYC, MYCBP2, MYCBPAP, MYD88, MYDGF, MYG1, MYH10, MYH14, MYH7B, MYH9, MYL10,
MYL12A, MYL12B, MYL6, MYL6B, MYLK, MYO10, MYO18A, MYO18B, MYO1D, MYO1F, MYO7B, MYO9A, MYO9B, MYRF, MYT1, MYT1L, MZB1, NAA10, NAA16, NAA20, NAA50, NAA60, NAAA, NAALADL2, NAB2,
NACAD, NACC1, NACC2, NADK2, NAE1, NAGK, NANS, NAP1L1, NAP1L2, NAP1L3, NAP1L4, NAPA, NAPRT, NARF, NARS1, NASP, NAT10, NAT16, NAT9, NAXD, NBEA, NBEAL1, NBL1, NBR1, NCAM1,
NCAPD3, NCAPG2, NCBP2, NCDN, NCF2, NCK2, NCKAP1, NCKIPSD, NCLN, NCOA1, NCOA3, NCOA4, NCOA7, NCOR1, NCOR2, NCSTN, NDE1, NDEL1, NDFIP1, NDRG1, NDRG2, NDRG3, NDRG4, NDST1, NDST2,
NDUFA1, NDUFA10, NDUFA11, NDUFA12, NDUFA13, NDUFA2, NDUFA5, NDUFA6, NDUFA7, NDUFA8, NDUFA9, NDUFAB1, NDUFAF3, NDUFAF5, NDUFB1, NDUFB10, NDUFB11, NDUFB2, NDUFB3, NDUFB4, NDUFB5, NDUFB6, NDUFB7, NDUFB8, NDUFB9,
NDUFC1, NDUFC2, NDUFS1, NDUFS2, NDUFS3, NDUFS4, NDUFS5, NDUFS6, NDUFS7, NDUFS8, NDUFV1, NDUFV2, NEBL, NECAB1, NECAB3, NECAP1, NECTIN2, NEDD1, NEDD4L, NEDD8, NEFH, NEFM, NEIL1, NEK7, NELFB,
NELL2, NES, NET1, NEU1, NEUROD1, NEUROD2, NF2, NFAM1, NFASC, NFATC4, NFE2L1, NFE2L2, NFIB, NFIC, NFKBIA, NFU1, NFYB, NFYC, NGFR, NGLY1, NGRN, NHERF1, NHP2, NIBAN2, NIFK,
NIN, NINL, NIPA2, NIPAL1, NIPAL3, NIPSNAP1, NISCH, NIT1, NKAIN4, NKAP, NKIRAS2, NKTR, NLGN1, NLGN4X, NLRP1, NLRX1, NMB, NME1-NME2, NME4, NME7, NMNAT2, NNAT, NOAZFP, NOB1, NOL11,
NOL3, NOL4L, NOL6, NOL7, NOL9, NOLC1, NOM1, NOMO1, NONO, NOP10, NOP2, NOP53, NOP56, NOS1AP, NOSIP, NOTCH2NLA, NOTCH3, NOTCH4, NOVA1, NPB, NPC2, NPDC1, NPEPL1, NPEPPS, NPLOC4,
NPM1, NPPA, NPR1, NPR2, NPRL2, NPTX1, NPTXR, NR1D2, NR2C2, NR2F1, NR2F6, NR3C1, NR4A2, NRBP1, NRBP2, NRCAM, NRDC, NREP, NRIP2, NRIP3, NRK, NRN1, NRSN2, NRXN1, NRXN2,
NRXN3, NSA2, NSD2, NSF, NSFL1C, NSG2, NSMCE3, NSMCE4A, NSRP1, NT5C, NT5C1B, NT5C2, NT5C3B, NT5E, NTAN1, NTRK2, NUAK1, NUBP2, NUBPL, NUCB1, NUCKS1, NUCLEOLIN, NUDCD1, NUDT1, NUDT12,
NUDT3, NUDT4, NUF2, NUMBL, NUP210L, NUP43, NUP50, NUP93, NUPR1, NUTF2, NUTM2F, NXF1, NXN, NXPE1, NXPH3, NXPH4, NYAP2, OAS3, OAT, OAZ1, OAZ2, OCA2, OCIAD1, OCSTAMP, OFD1,
OGA, OGDHL, OGFR, OGT, OLA1, OLFM1, ONECUT2, OPCML, OPTN, OR10G7, OR52K1, OR5T3, ORAI3, OS9, OSBP, OSBPL1A, OSBPL2, OSBPL8, OSGIN1, OTUB1, OTUD4, OTUD6B, OVOL2, OVOL3, OXA1L,
OXCT1, P2RX2, P2RY6, P4HB, P4HTM, PA2G4, PAAF1, PABPC4, PACS1, PACSIN1, PACSIN2, PADI1, PADI2, PAF1, PAFAH1B1, PAFAH1B3, PAG1, PAGE3, PAIP1, PAIP2B, PAK1IP1, PAK4, PALM, PAM, PAM16,
PAN3, PAPSS1, PAQR4, PAQR6, PARK7, PARL, PARP1, PARP10, PARP4, PARP8, PATJ, PAX6, PAXBP1, PAXIP1, PBX2, PBXIP1, PCBP1, PCBP2, PCBP4, PCDH10, PCDH11X, PCDH12, PCDH9, PCDHAC2, PCDHGC4,
PCF11, PCGF3, PCID2, PCLO, PCM1, PCMT1, PCMTD2, PCNA, PCNP, PCP4, PCSK1N, PDAP1, PDCD4, PDCD5, PDCD6, PDCD6IP, PDCL2, PDCL3, PDE12, PDE4B, PDE6D, PDGFC, PDHB, PDIA3, PDIA4,
PDIA5, PDIA6, PDK2, PDLIM2, PDLIM4, PDLIM5, PDS5A, PDSS1, PDXDC1, PDXK, PDZD4, PDZD9, PEA15, PEBP1, PEF1, PEG10, PEG3, PELI1, PELP1, PEPD, PER1, PER2, PER3, PEX10, PEX12,
PEX5, PFDN2, PFDN4, PFDN5, PFDN6, PFKFB3, PFKFB4, PFKL, PFKM, PFKP, PFN1, PFN2, PGAM1, PGAM4, PGAP2, PGAP3, PGAP4, PGBD2, PGBD5, PGK1, PGLS, PGM1, PGM2, PGRMC1, PGRMC2,
PHACTR1, PHB1, PHB2, PHC1, PHC2, PHF1, PHF20, PHF24, PHF3, PHF6, PHKA2, PHKB, PHLDA1, PHLDA3, PHLDB1, PHLDB2, PHPT1, PHYHIP, PI4KA, PI4KB, PIANP, PIAS1, PICALM, PID1, PIGK,
PIGO, PIGR, PIGT, PIH1D1, PIK3C2A, PIK3CB, PIK3IP1, PIK3R1, PIK3R3, PILRB, PIM2, PIN1, PIN4, PINK1, PIP, PIP4K2A, PIP4K2B, PIP4K2C, PIP5K1A, PIP5K1C, PIPOX, PISD, PITHD1, PITPNA, PITPNB,
PITPNC1, PITPNM1, PIWIL1, PIWIL4, PJA1, PJA2, PJVK, PKHD1L1, PKIA, PKIB, PKIG, PKM, PKP4, PLA2G2C, PLA2G4C, PLA2G5, PLAAT3, PLAAT4, PLAUR, PLCB4, PLCD1, PLCD3, PLCL2, PLCXD1, PLD2,
PLD3, PLD5, PLEC, PLEK2, PLEKHA7, PLEKHB1, PLEKHB2, PLEKHG5, PLEKHG6, PLEKHH2, PLEKHJ1, PLEKHM1, PLEKHM2, PLEKHO1, PLEKHO2, PLIN3, PLLP, PLOD1, PLOD3, PLP1, PLPBP, PLPP1, PLPP3, PLPP7, PLPPR2,
PLTP, PLXNB2, PLXND1, PMP2, PMP22, PMPCB, PNISR, PNKD, PNKP, PNMA1, PNMA2, PNMA8A, PNN, PNPLA6, PNPO, PNPT1, PNRC1, PNRC2, POC1B, POFUT3, POGK, POGZ, POLB, POLD1, POLDIP3,
POLE3, POLG, POLL, POLR1D, POLR2A, POLR2B, POLR2E, POLR2F, POLR2G, POLR2H, POLR2J, POLR2J3, POLR2K, POLR2L, POLR3E, POLR3H, POLR3K, POM121, POM121C, POMP, PON2, POTEF, POU6F1, POU6F2, PP2D1,
PPA1, PPA2, PPCS, PPFIA4, PPHLN1, PPIB, PPIG, PPIH, PPIL3, PPIL4, PPIP5K1, PPM1A, PPM1B, PPM1G, PPM1H, PPM1K, PPME1, PPP1CB, PPP1CC, PPP1R10, PPP1R11, PPP1R13B, PPP1R14A, PPP1R16B, PPP1R1A,
PPP1R1B, PPP1R3B, PPP1R7, PPP1R8, PPP2CA, PPP2CB, PPP2R1A, PPP2R2C, PPP2R5A, PPP2R5B, PPP2R5D, PPP2R5E, PPP3CA, PPP3CB, PPP4C, PPP4R1, PPP4R3A, PPP4R3B, PPP6C, PPP6R1, PPP6R2, PPP6R3, PPRC1, PPT1, PPT2,
PQBP1, PRADC1, PRAF2, PRAM1, PRCC, PRCP, PRDM11, PRDM15, PRDM4, PRDM9, PRDX1, PRDX2, PRDX3, PRDX4, PRDX5, PRDX6, PRELID1, PREPL, PRICKLE1, PRICKLE2, PRICKLE4, PRKACA, PRKACB, PRKAG1, PRKAR1A,
PRKAR1B, PRKAR2A, PRKCB, PRKCI, PRKCQ, PRKCSH, PRKG1, PRKRA, PRMT1, PRMT2, PRMT5, PRMT9, PRNP, PRODH, PROSER2, PRPF19, PRPF3, PRPF38A, PRPF6, PRPF8, PRPS1, PRPSAP1, PRPSAP2, PRR12, PRR13,
PRR14, PRR4, PRR7, PRRC2B, PRRC2C, PRRT3, PRRX2, PRSS23, PRSS48, PRSS54, PRTFDC1, PRUNE1, PRUNE2, PRXL2B, PSAP, PSD2, PSD3, PSD4, PSENEN, PSG1, PSIP1, PSMA1, PSMA4, PSMA5, PSMA6,
PSMA7, PSMB1, PSMB2, PSMB3, PSMB4, PSMB5, PSMB6, PSMB7, PSMC1, PSMC2, PSMC3, PSMC4, PSMC5, PSMC6, PSMD1, PSMD10, PSMD11, PSMD12, PSMD13, PSMD14, PSMD2, PSMD3, PSMD4, PSMD6, PSMD8,
PSMD9, PSME1, PSME2, PSMF1, PSMG1, PSMG2, PSPH, PSTK, PTCH1, PTCHD3, PTDSS1, PTGES3, PTGES3L-AARSD1, PTGR1, PTK2, PTK2B, PTOV1, PTP4A1, PTP4A2, PTPN11, PTPN13, PTPN18, PTPN6, PTPN7, PTPRA,
PTPRD, PTPRN, PTPRN2, PTPRU, PTPRZ1, PTRH2, PTRHD1, PTS, PTTG1IP, PUF60, PUM1, PUM2, PURA, PUS7, PVALB, PVR, PYCR1, PYGB, PYGO1, PYM1, QARS, QDPR, QKI, QNG1, QRICH1,
QSOX1, R3HCC1, R3HDM2, R3HDM4, RAB10, RAB11A, RAB11FIP5, RAB13, RAB14, RAB15, RAB1A, RAB1B, RAB23, RAB26, RAB27A, RAB2A, RAB2B, RAB31, RAB33B, RAB35, RAB3A, RAB3GAP1, RAB3GAP2, RAB3IL1, RAB40B,
RAB4A, RAB4BP, RAB5A, RAB5C, RAB6A, RAB6B, RAB6C, RAB7A, RAB8A, RABAC1, RABGAP1, RABGAP1L, RABL3, RABL6, RAC1, RACK1, RAD21, RAD23A, RAD23B, RAD52, RAD54L, RAD9A, RAF1, RALB, RALBP1,
RALGDS, RALY, RALYL, RAMP1, RAN, RANBP1, RANBP3, RANBP6, RANBP9, RANGAP1, RAP1A, RAP1GAP, RAP1GAP2, RAP1GDS1, RAP2A, RAPGEF2, RAPGEF3, RAPGEF5, RARRES2, RARS2, RASA1, RASA4B, RASAL3, RASEF, RASGRP1,
RASGRP2, RASGRP4, RASSF2, RBBP7, RBBP8NL, RBFOX1, RBFOX2, RBIS, RBM10, RBM14, RBM17, RBM22, RBM23, RBM25, RBM26, RBM3, RBM38, RBM39, RBM42, RBM5, RBM6, RBM7, RBM8A, RBMS1, RBMS3,
RBMX2, RBMXL3, RBP1, RBPJ, RCAN1, RCAN2, RCBTB1, RCC1L, RCHY1, RCN1, RCN2, RCOR1, RCOR2, RCSD1, RDH11, REC114, REEP1, REEP2, REEP3, REEP4, REEP5, REG3G, RELA, RELN, REM1,
REPIN1, RER1, RERE, RERG, RETREG1, RETREG2, RETREG3, RETSAT, REV1, REX1BD, RFK, RFPL1, RFTN2, RFX5, RGCC, RGL1, RGR, RGS18, RGS19, RGS22, RGS3, RGS5, RGS6, RGS7, RHBDD3,
RHCE, RHD, RHEB, RHNO1, RHOA, RHOB, RHOC, RHOF, RHOQ, RHOT1, RIBC1, RICTOR, RIGI, RIMBP2, RIMS1, RIMS3, RIN1, RING1, RIOX2, RIPOR1, RIPOR3, RIT2, RMDN3, RMND5A, RNASE1,
RNASEH1, RNASEH2C, RNASEK-C17orf49, RNF10, RNF103, RNF11, RNF114, RNF115, RNF122, RNF125, RNF126, RNF13, RNF130, RNF135, RNF144A, RNF167, RNF187, RNF19B, RNF207, RNF216, RNF31, RNF34, RNF4, RNF41, RNF44,
RNF5, RNF7, RNFT2, RNH1, RNPEP, RNPEPL1, RNPS1, RO60, ROCK1, ROGDI, ROMO1, RPA1, RPA3, RPAIN, RPE, RPF2, RPGR, RPH3A, RPL10, RPL10A, RPL11, RPL14, RPL15, RPL17-C18orf32, RPL18,
RPL18A, RPL19, RPL21, RPL22, RPL23, RPL24, RPL26L1, RPL27, RPL27A, RPL28, RPL30, RPL32, RPL34, RPL35, RPL35A, RPL36A, RPL36AL, RPL37, RPL37A, RPL38, RPL39, RPL4, RPL41, RPL5, RPL6,
RPL8, RPL9, RPLP0, RPLP1, RPLP2, RPN1, RPN2, RPP30, RPP38, RPRD2, RPS10, RPS11, RPS13, RPS14, RPS15, RPS15A, RPS16, RPS17, RPS18, RPS19, RPS19BP1, RPS20, RPS21, RPS23, RPS24,
RPS25, RPS26, RPS27A, RPS27L, RPS28, RPS29, RPS3, RPS3A, RPS4X, RPS4Y1, RPS5, RPS6, RPS6KA1, RPS6KA2, RPS7, RPS8, RPS9, RPUSD3, RRAGA, RRAGC, RRAGD, RRBP1, RRP1, RRS1, RSAD1,
RSF1, RSL1D1, RSL24D1, RSPH1, RSPH10B, RSPH10B2, RSPH4A, RSPH6A, RSPO2, RSRC2, RSRP1, RTBDN, RTCB, RTF1, RTKN, RTL6, RTN1, RTN3, RTN4, RTRAF, RUFY1, RUFY3, RUNDC3A, RUNX1T1, RUSC1,
RUSC2, RUVBL1, RWDD1, RXRB, RYK, S100A1, S100A10, S100A13, S100A5, S100B, SAA1, SACK1A, SACK1B, SACM1L, SAE1, SAFB, SAFB2, SALL2, SAMD10, SAMD11, SAMD14, SAMD9, SAMM50, SANBR, SAP18,
SAPCD1, SAR1A, SARAF, SARNP, SARS1, SART1, SART3, SASH3, SAT1, SATB1, SATL1, SBF1, SBF2, SBNO1, SBNO2, SC5D, SCAF1, SCAF11, SCAF8, SCAMP2, SCAMP3, SCAMP5, SCAND3, SCAP, SCD,
SCD5, SCG2, SCG3, SCG5, SCGB1C1, SCLT1, SCN10A, SCN1B, SCN2A, SCN2B, SCN3B, SCNM1, SCNN1A, SCO2, SCOC, SCP2, SCPEP1, SCRG1, SCRN1, SCRN3, SCYL1, SCYL2, SDC4, SDCBP, SDF4,
SDHAF1, SDHAF4, SDHB, SDHC, SDHD, SDK1, SDR39U1, SEC11A, SEC11C, SEC13, SEC14L1, SEC16A, SEC16B, SEC24A, SEC24C, SEC31A, SEC61B, SEC61G, SEC62, SEC63, SECISBP2, SECISBP2L, SEL1L, SEL1L3, SELENOF,
SELENOK, SELENOT, SELENOW, SEMA3F, SEMA3G, SEMA4A, SEMA4C, SEMA6A, SENP3, SEPTIN11, SEPTIN2, SEPTIN4, SEPTIN5, SEPTIN7, SEPTIN8, SEPTIN9, SERBP1, SERF1A, SERF1B, SERGEF, SERHL2, SERINC1, SERINC3, SERP1, SERP2,
SERPINA10, SERPINB12, SERPINB6, SERPINE2, SERPINF1, SERPING1, SERPINI1, SERTAD1, SESN1, SET, SETD1B, SETD2, SETD3, SETD5, SETD9, SETDB1, SEZ6L, SF1, SF3A1, SF3A3, SF3B1, SF3B2, SF3B3, SF3B5, SF3B6,
SFPQ, SFRP5, SFSWAP, SFT2D1, SFXN3, SFXN5, SGCE, SGIP1, SGK1, SGSM2, SGSM3, SH2B1, SH2B2, SH2B3, SH2D4A, SH3BGRL, SH3BGRL3, SH3BP5, SH3GL1, SH3GL2, SH3GLB2, SH3RF2, SHANK2, SHANK3, SHARPIN,
SHISA3, SHISA4, SHISA5, SHKBP1, SHMT2, SHOC2, SIDT2, SIGLEC7, SIGMAR1, SIK3, SINHCAF, SIPA1L1, SIPA1L2, SIPA1L3, SIRPA, SIRT2, SIRT3, SIRT6, SIX3, SKA2, SKA3, SKIC8, SKP1, SLAMF7, SLBP,
SLC10A1, SLC10A7, SLC11A2, SLC12A5, SLC12A7, SLC15A3, SLC15A4, SLC16A7, SLC17A7, SLC17A8, SLC1A3, SLC1A5, SLC1A6, SLC20A1, SLC22A14, SLC22A17, SLC22A7, SLC22A9, SLC24A3, SLC24A4, SLC25A1, SLC25A11, SLC25A14, SLC25A18, SLC25A20,
SLC25A22, SLC25A3, SLC25A36, SLC25A4, SLC25A44, SLC25A47, SLC25A5, SLC25A51, SLC25A6, SLC26A10P, SLC26A7, SLC26A9, SLC28A1, SLC29A2, SLC29A3, SLC2A1, SLC2A3, SLC2A6, SLC30A8, SLC30A9, SLC35A2, SLC35B1, SLC35E2A, SLC35E2B, SLC35G2,
SLC36A1, SLC37A3, SLC38A1, SLC38A10, SLC38A11, SLC38A2, SLC39A1, SLC39A11, SLC39A13, SLC39A4, SLC39A6, SLC3A2, SLC40A1, SLC43A3, SLC44A3, SLC48A1, SLC49A4, SLC4A1, SLC4A1AP, SLC4A3, SLC4A4, SLC50A1, SLC5A12, SLC66A2, SLC6A1,
SLC6A17, SLC6A2, SLC6A8, SLC71A2, SLC7A1, SLC7A5, SLC7A8, SLC8A2, SLC8B1, SLC9A6, SLC9A7, SLCO4C1, SLCO6A1, SLF1, SLF2, SLIRP, SLTM, SMAD1, SMAP2, SMARCA2, SMARCA4, SMARCAL1, SMARCB1, SMARCC2, SMARCD1,
SMARCE1, SMC1A, SMC5, SMDT1, SMG5, SMIM29, SMIM7, SMN1, SMOX, SMPD4, SMS, SMTNL2, SMYD2, SNAP25, SNAP29, SNAP91, SNAPC5, SNAPIN, SNCA, SNCB, SND1, SNF8, SNHG32, SNN, SNPH,
SNRK, SNRNP200, SNRNP25, SNRNP27, SNRNP40, SNRNP48, SNRNP70, SNRPA, SNRPA1, SNRPB, SNRPB2, SNRPC, SNRPD1, SNRPD2, SNRPD3, SNRPF, SNRPG, SNTA1, SNU13, SNUPN, SNW1, SNX1, SNX10, SNX17, SNX19,
SNX2, SNX22, SNX25, SNX27, SNX32, SNX5, SOBP, SOCS3, SOD1, SOD2, SON, SORBS1, SORBS3, SORL1, SOX10, SOX9, SP8, SPAG16, SPAG17, SPAG7, SPAG8, SPAG9, SPANXD, SPARC, SPARCL1,
SPATA16, SPATA18, SPATA20, SPATA2L, SPATA31G1, SPATA9, SPATS2L, SPCS1, SPCS2, SPDYA, SPEN, SPG11, SPG21, SPG7, SPHAR, SPIN1, SPINK4, SPINT2, SPMIP4, SPMIP5, SPNS1, SPOCK1, SPOCK2, SPON2, SPOP,
SPP1, SPPL2A, SPRED1, SPRY1, SPRY2, SPRYD3, SPTAN1, SPTB, SPTBN1, SPTBN2, SPTBN4, SPTLC3, SPTSSA, SQSTM1, SRCAP, SREBF2, SREK1, SRFBP1, SRGAP2, SRGN, SRI, SRL, SRM, SRP14, SRP19,
SRP68, SRP9, SRPK2, SRPK3, SRPX, SRRD, SRRM1, SRRM2, SRRT, SRSF1, SRSF11, SRSF2, SRSF3, SRSF4, SRSF5, SRSF6, SRSF9, SS18, SS18L1, SS18L2, SSB, SSBP2, SSH1, SSR1, SSR2,
SSR4, SSRP1, SSU72, SSX1, ST13, ST14, ST18, ST3GAL4, ST3GAL5, ST6GAL1, ST6GALNAC2, ST8SIA6, STAB2, STAG2, STAMBP, STARD3NL, STARD7, STAT3, STAT5B, STAU1, STEAP3, STEEP1, STIL, STIP1, STK26,
STK32B, STK39, STK40, STMN1, STMN2, STMN4, STOM, STOX1, STRA13, STRAP, STX10, STX12, STX17, STX18, STX19, STX8, STXBP1, SUB1, SUCLA2, SUCLG1, SUCO, SUDS3, SUGCT, SUGP2, SUGT1,
SULT1C3, SULT4A1, SUMF2, SUMO1, SUMO3, SUMO4, SUN1, SUN2, SUPT16H, SUPT5H, SUPV3L1, SURF1, SUSD5, SUSD6, SUZ12, SV2A, SV2B, SYBU, SYCN, SYCP3, SYF2, SYN1, SYNDIG1, SYNE1, SYNE2,
SYNGR1, SYNGR3, SYNPO, SYP, SYPL1, SYT1, SYT11, SYT13, SYT14, SYT2, SYT4, SYVN1, SZRD1, TAB2, TACC1, TACC2, TAF11, TAF15, TAF6, TAF7, TAF9, TAFA4, TAGLN, TAGLN3, TALDO1,
TAMALIN, TANK, TAOK1, TAP1, TAPBP, TARBP1, TARS1, TARS2, TARS3, TASOR, TATDN1, TATDN2, TAX1BP1, TBC1D10A, TBC1D14, TBC1D16, TBC1D17, TBC1D2, TBC1D22B, TBC1D4, TBC1D5, TBC1D8, TBC1D8B, TBC1D9, TBC1D9B,
TBCA, TBCB, TBK1, TBKBP1, TBL1XR1, TBL2, TBX21, TCEA1, TCEA2, TCEAL1, TCEAL2, TCEAL3, TCEAL4, TCEAL5, TCEAL7, TCEAL9, TCEANC2, TCF20, TCF25, TCF3, TCF4, TCF7L1, TCOF1, TCP1, TCTA,
TCTN3, TDRD9, TEAD3, TECPR1, TECR, TECRL, TEDC1, TEK, TENT4A, TEPSIN, TERF1, TERF2, TERF2IP, TERT, TET2, TET3, TEX2, TEX261, TEX35, TF, TFAP4, TFDP1, TFDP2, TFE3, TFEB,
TFF1, TFPT, TFRC, TGFBR2, TGM7, TGOLN2, THAP11, THAP4, THAP7, THOC2, THOC3, THOC7, THRA, THY1, TIAM1, TICAM2, TIGD4, TIGD5, TIGD6, TIGD7, TIMM13, TIMM17A, TIMM17B, TIMM21, TIMM22,
TIMM23B, TIMM44, TIMM8B, TIMM9, TIMMDC1, TIMP1, TIMP2, TIMP3, TIMP4, TINF2, TIPE3, TIRAP, TJP1, TJP2, TK1, TK2, TKT, TLCD3B, TLE1, TLE2, TLE4, TLE5, TLK1, TLK2, TLN1,
TLN2, TM2D3, TM6SF2, TM9SF2, TM9SF3, TM9SF4, TMA7, TMBIM6, TMC6, TMCC2, TMED1, TMED10, TMED2, TMED3, TMED9, TMEM109, TMEM115, TMEM117, TMEM126B, TMEM128, TMEM130, TMEM134, TMEM147, TMEM14A, TMEM14B,
TMEM150A, TMEM151B, TMEM160, TMEM163, TMEM165, TMEM176A, TMEM178A, TMEM18, TMEM183A, TMEM184B, TMEM184C, TMEM196, TMEM203, TMEM214, TMEM222, TMEM230, TMEM243, TMEM25, TMEM254, TMEM263, TMEM35A, TMEM43, TMEM44, TMEM50B, TMEM53,
TMEM54, TMEM59, TMEM59L, TMEM63B, TMEM68, TMEM70, TMEM92, TMEM9B, TMF1, TMIE, TMOD1, TMPRSS11A, TMPRSS15, TMSB10, TMSB4X, TMSB4Y, TMT1A, TMTC1, TMTC3, TMUB1, TMX2, TMX3, TMX4, TNFRSF10B, TNFRSF12A,
TNFRSF13B, TNFRSF21, TNFSF12, TNIP2, TNK2, TNKS, TNKS2, TNNT2, TNPO1, TNPO2, TNPO3, TNRC6A, TNRC6B, TNS1, TNS2, TNS3, TOB1, TOLLIP, TOMM20, TOMM22, TOMM40, TOMM7, TOMM70, TOP1, TOPORS,
TOR1AIP2, TOR3A, TP53BP2, TP53I11, TPD52, TPD52L2, TPI1, TPM1, TPM2, TPM4, TPMT, TPP1, TPPP, TPR, TPRKB, TPRN, TPT1, TRA2B, TRAF4, TRAF7, TRAK1, TRAK2, TRAM1, TRAPPC14, TRAPPC2,
TRAPPC2L, TRAPPC3, TRAPPC4, TRAPPC8, TRIAP1, TRIM13, TRIM2, TRIM28, TRIM32, TRIM33, TRIM37, TRIM38, TRIM44, TRIM51, TRIM63, TRIM7, TRIM8, TRIM9, TRIP12, TRIP6, TRIR, TRMT61A, TRMU, TRPV6, TRUB1,
TSC1, TSC2, TSC22D1, TSC22D3, TSC22D4, TSEN15, TSEN34, TSG101, TSGA10, TSHZ2, TSKU, TSLIG2, TSLIG3A, TSN, TSNAX, TSPAN13, TSPAN3, TSPAN5, TSPAN7, TSPOAP1, TSPYL1, TSPYL2, TSPYL4, TSPYL5, TSR3,
TSSK3, TTBK1, TTC14, TTC19, TTC23, TTC3, TTC38, TTI1, TTN, TTR, TTYH1, TTYH2, TUB, TUBA1A, TUBA4A, TUBB, TUBB4A, TUBB6, TUBG1, TUBGCP4, TUFM, TUSC2, TUT1, TWF2, TXN,
TXN2, TXNDC11, TXNDC15, TXNDC17, TXNIP, TXNL1, TXNL4A, TXNL4B, TXNRD1, TXNRD2, TYK2, TYRO3, TYROBP, TYW5, U2AF1, U2AF2, UBA1, UBA2, UBA52, UBA6, UBAC1, UBAP1, UBAP2, UBAP2L, UBB,
UBC, UBE2A, UBE2B, UBE2C, UBE2D2, UBE2D3, UBE2E1, UBE2E2, UBE2E3, UBE2F, UBE2G1, UBE2I, UBE2L3, UBE2L6, UBE2M, UBE2N, UBE2O, UBE2Q1, UBE2Q2, UBE2S, UBE2V1, UBE2V2, UBE2Z, UBE3A, UBE3D,
UBE4A, UBE4B, UBL3, UBL4A, UBL5, UBN1, UBQLN1, UBQLN2, UBR1, UBR3, UBR7, UBTD1, UBTF, UBXN1, UBXN11, UBXN2B, UBXN6, UCHL1, UCKL1, UCMA, UCP2, UFC1, UFD1, UFM1, UFSP2,
UGCG, UGGT2, UGP2, UHMK1, ULK4, UNC119, UNC13A, UNC13C, UNC45A, UNC50, UNC80, UNG, UPF3A, UPK3B, UPP1, UQCR10, UQCR11, UQCRB, UQCRC1, UQCRC2, UQCRFS1, UQCRH, UQCRQ, URM1, UROD,
UROS, USB1, USE1, USO1, USP11, USP12, USP14, USP22, USP24, USP33, USP4, USP43, USP47, USP48, USP5, USP6NL, USP7, USP9X, USPL1, UTP14A, UTP14C, UTP23, UTP6, UTY, UXT,
VAMP2, VAMP3, VAMP4, VAPB, VAT1L, VBP1, VCP, VCY1B, VDAC1, VDAC2, VDAC3, VGF, VGLL4, VIM, VIRMA, VKORC1, VOPP1, VPS16, VPS26A, VPS26B, VPS28, VPS36, VPS37C, VPS39, VPS4A,
VPS51, VPS52, VPS72, VSNL1, VTI1A, VTI1B, VWA1, VWF, WAC, WARS1, WASF1, WASF2, WASF3, WASHC2A, WBP11, WBP2, WDR1, WDR13, WDR17, WDR26, WDR41, WDR45, WDR45B, WDR47, WDR55,
WDR6, WDR7, WDR73, WDR77, WDR82, WDR83, WDR83OS, WFDC1, WIPF1, WIPF2, WIPI2, WIZ, WNK1, WNK2, WNK4, WNT10B, WNT3A, WSB1, WSB2, WTAP, WWC2, WWP1, XAGE2, XAGE5, XDH,
XKR8, XPC, XPNPEP1, XPNPEP3, XPO1, XPO5, XPO6, XPO7, XRCC1, XRCC4, XRCC5, XRCC6, YARS1, YBX1, YEATS2, YEATS4, YIPF1, YIPF2, YIPF3, YIPF6, YJU2B, YLPM1, YME1L1, YPEL1, YPEL5,
YS003, YTHDC1, YTHDF1, YTHDF2, YWHAB, YWHAE, YWHAH, YWHAQ, YWHAZ, YY1, YY1AP1, ZBED1, ZBED10P, ZBED5, ZBTB16, ZBTB18, ZBTB20, ZBTB22, ZBTB38, ZBTB4, ZBTB44, ZBTB9, ZC2HC1A, ZC3H11A, ZC3H15,
ZC3H4, ZC3H6, ZC3H7A, ZC3H7B, ZCCHC24, ZCCHC9, ZCRB1, ZDBF2, ZDHHC11, ZDHHC17, ZDHHC19, ZDHHC5, ZDHHC6, ZDHHC7, ZDHHC8, ZFAND2B, ZFAND3, ZFAND4, ZFAND5, ZFAND6, ZFC3H1, ZFP36, ZFP57, ZFP64, ZFP69,
ZFPM2, ZFR, ZFYVE16, ZGRF1, ZHX3, ZIC1, ZIC2, ZIM3, ZMAT2, ZMIZ1, ZMIZ2, ZMYM2, ZMYM3, ZMYM4, ZMYM6, ZMYND11, ZMYND8, ZNF146, ZNF148, ZNF181, ZNF189, ZNF205, ZNF207, ZNF212, ZNF219,
ZNF230, ZNF236, ZNF28, ZNF30, ZNF300, ZNF32, ZNF326, ZNF331, ZNF337, ZNF354C, ZNF365, ZNF384, ZNF385A, ZNF385B, ZNF419, ZNF428, ZNF444, ZNF462, ZNF485, ZNF511, ZNF512B, ZNF521, ZNF526, ZNF532, ZNF536,
ZNF546, ZNF547, ZNF551, ZNF554, ZNF562, ZNF563, ZNF565, ZNF573, ZNF574, ZNF579, ZNF581, ZNF594, ZNF595, ZNF605, ZNF607, ZNF609, ZNF623, ZNF624, ZNF629, ZNF641, ZNF646, ZNF652, ZNF669, ZNF670, ZNF672,
ZNF680, ZNF687, ZNF692, ZNF7, ZNF704, ZNF706, ZNF721, ZNF75A, ZNF75D, ZNF76, ZNF768, ZNF786, ZNF791, ZNF813, ZNF816, ZNF823, ZNF83, ZNF91, ZNG1F, ZNHIT1, ZNHIT3, ZNRF2, ZNRF4, ZRANB1, ZRANB2,
ZSCAN18, ZSCAN22, ZSCAN29, ZSWIM5, ZSWIM8, ZUP1, ZYX
